Organism: Homo sapiens
Source: ChEA3 tissue library, breast
Content: genes co-expressed with the factor in samples of this tissue

Co-expressed genes (300):
POLR2J3, GTF2IRD2, RDH13, ZNF713, GABPB2, KIF6, NPFFR1, P2RX4, CTRC, SLC35E3, POLR2J2, ATP1A4, ZNF714, CPT1C, CA5A, ZNF793, DACT3, SPATA31A7, WDR31, CTD-2026D20.3, ZNF506, ORAI2, PLCXD1, ZNF383, SAG,
MPV17L, ZNF396, SCAND2P, CHST12, METTL2B, C5AR2, C1orf167, MNT, RPS6KA5, HEMK1, MSH5, ACP7, RP11-327P2.7, MORN3, ZNF891, PHLDB3, PROSER3, NPIPB4, ZNF674, ZNF850, C2orf81, GOLGA8F, ZNF829, AC004953.1, DACH2,
TMEM192, GPR82, ZNF766, CYB5R5, C2orf92, ZNF8, PGPEP1, MTO1, RP11-515E23.1, RP11-111M22.2, MRI1, NMNAT1, HINFP, PAAF1, ACOT11, CATSPERG, CFLAR, AGBL4, RP3-449O17.1, ZNF771, SNX29P2, XPNPEP3, KCNJ5, OPA3, DAPK2,
APBA3, PCDHA10, DRAXIN, ZNF554, OLA1P3, IKZF3, KNDC1, CLN3, TSLIG3C, ZNF500, CYP3A5, RAD51D, CHST6, RP11-169L17.3, KRT16P1, EP400P1, SLC25A16, TCEANC2, HAP1, MTRFR, ZNF276, RASEF, CASP16P, CROCCP3, ZDHHC24,
ZFP14, RP11-252A24.2, SCAI, ZNF562, CCDC158, NUTF2P6, SLC30A3, DELEC1, ZNF844, CSPG4P12, ZNF665, MCF2L2, DNAL1, YIPF4, RP3-388M5.8, TRMT9B, CNR2, BNIP3P28, SLFN12L, SFI1, ZNF667, CCDC62, RP11-613E4.5, CTB-52I2.3, PNLIPRP1,
RILPL2, GUSBP8, LRIG2, C2orf80, CTD-2021A8.3, RP11-455J15.1, CNKSR3, AGO3, CCDC30, ZNF154, REL, ACSF3, AC105052.1, RP11-493E3.2, INTU, RP11-192H23.4, TRIM73, KLF8P1, XIRP1, ZNF716, IDO2, RP11-524L6.2, NOPCHAP1, MAPKAPK5, GOLGA8G,
RNF125, NIBAN3, ZNF556, DHODH, ABHD18, BSND, DNASE1, KCNA7, PLEKHM1P1, PRND, OR4A13P, PCDH11X, RP4-701O16.5, ARRB2, AL591704.9, ZNF264, SPATA31A6, SEC14L6, SLC9B1, ATXN3, TMEM266, AC097359.2, RP11-61D1.3, KCNJ14, ZNF283,
GOLGA8UP, ZNF430, PSMA8, KLRD1, ARHGAP9, DEFB108C, NANOG, CTC-459F4.7, VN1R34P, KIR3DX1, TTC24, CLK3, STAG3L3, NPHP1, LRRC57, SPACA6, YPEL1, USE1, OR2A15P, OR10G9, ZBTB25, PPP5D1P, RP11-15G8.1, RP11-7G12.2, SPDYE3,
RP11-656A10.1, CRYBB2P1, RP11-290L7.5, RILPL1, KRTAP13-5P, RP11-706C16.13, AC008984.5, OR4F8P, AC079325.5, UNC93A, WHAMM, PLEKHG2, SMIM23, GATD1, FERD3L, METTL21A, ZNF814, GFOD2, PLEKHA1, TLCD5, RPSAP6, AC024082.3, WTIP, ELOCP23, CRYGA,
PCBD2, ZNF385C, ABCB9, WDR97, RP11-104D21.1, TVP23C, ZNF445, RP11-346J10.2, SLC36A2, LRRC36, AC007253.1, HMGN2P41, RP11-10O17.1, CCNL2P1, CTD-2526L21.2, CCDC125, CLNK, SPDYE16, CTB-47B8.5, CCDC142, MRPL51P2, EIF4E2P1, ZNF83, IL17A, RP11-109N23.1,
HCG19P, BRD7P5, POLD2P1, CTD-2230M5.3, SSU72L3, OR4B2P, RP11-467P22.5, RP11-524L6.3, ACBD7, CENPVL3, MLN, UBL5P3, SLAMF6P1, GALR1, RP11-107P7.2, RP13-225O21.5, SLC2AXP1, DUSP12P1, C15orf40, RP11-983C2.1, CEACAMP1, AC009892.5, OR1L4, RFPL4AP5, SLC25A1P3,
CRX, RP11-40H20.5, IGHVII-51-2, RP11-101E5.2, ZKSCAN3, ARAFP1, LRRC74BNL, RPLP0P2, RP11-750I4.2, CTB-83J4.3, CER1, RP11-713P14.1, CCDC57, RPL7L1P7, ASB3, LINC00265-3P, CST8, JUND, MTCL1P1, RP11-529O20.2, TCAF2, FOXS1, CTC-457E21.4, RP5-1000K24.2, RP11-339B9.1

Transcription factor: ZNF785 (zinc finger protein 785)
